pancreatic agenesis
Rattus norvegicus, Rat Genome Database disease ontology annotations

A pancreas disease that is characterized by the failure of the pancreas to develop prior to birth.

Identifier: DOID:0050877
Synonyms: congenital pancreatic agenesis; congenital pancreatic hypoplasia; PAGEN; pancreatic hypoplasia
Parent terms: is a pancreas disease
Child terms with annotated genes: pancreatic agenesis 2 (1); pancreatic agenesis 1 (1); pancreatic hypoplasia-diabetes-congenital heart disease syndrome (1)
Evidence codes: ISO sequence orthology

Genes annotated directly (4):
- Ap1s1 (adaptor related protein complex 1 subunit sigma 1): ISO from ClinVar PMID:19057675
- Gata6 (GATA binding protein 6): ISO from CTD PMID:22158542
- Pdx1 (pancreatic and duodenal homeobox 1): ISO from ClinVar PMID:19817786; ISO from CTD PMID:22158542
- Ptf1a (pancreas associated transcription factor 1a): ISO from CTD PMID:15543146
